Organism: Homo sapiens
Source: ChEA3 tissue library, liver
Content: genes co-expressed with the factor in samples of this tissue

Co-expressed genes (300):
FAM76A, KLLN, ELAVL3, CHST5, LMO3, PGBD4, EMX2, MIR9-1HG, AC008686.1, PDGFA, AC091493.1, RP11-113I24.1, EFR3B, BAG4, RPS3AP46, GPR85, PPM1N, GPATCH2, GCM1, CPEB1, MTHFD2P1, RP11-473P24.2, KAT7, CTD-2062F14.2, SCUBE1,
FKBP9P1, ABC7-42418200C9.1, SPATA17, BCDIN3D, MYOG, MSX1, PPIAL4G, SRGAP2B, RP11-350G24.2, DPP6, ZSWIM1, DNAJB5P1, RP11-354K4.1, ZNF688, WNT3, CNR2, BROX, DCUN1D3, RPGRIP1, FGF8, DPPA4, CD47, PCDHB1, TRIM72, CRB1,
FAM110D, LRRC37A, MS4A2, EYA1, MYO3B, ADRB1, KIAA1210, GDPGP1, SFI1, RNASEH2B, GRIA4, ANKS1B, SCRG1, CCR4, RIPPLY3, NMD3, SYT14, GABBR2, C10orf67, HMGN1P14, CELF4, SENP2, ZNF66, PPIL6, RP11-43P5.1,
CD3G, RP5-928E24.4, UBTFL9, CSF2RA, KB-1980E6.2, RP11-93O17.2, RPL7AP64, PCNX2, CELF5, RSRC1, SYCP3, ZNF333, NIFKP4, CDKL1, AC083899.1, ALG14, SERAC1, LLNLF-187D8.1, ZNF280B, ZNF578, CACNA1A, TIAL1, ZNF284, PPIE, DAW1,
TOX4, IL5RA, HNRNPA1P54, RAD52, RPS2P45, RP11-154D6.2, SLC25A48, EEF1A1P31, USF1, PARD6B, BLTP3A, TIMM50, RP5-994D16.11, RNF150, SLITRK2, ZDHHC15, TTLL5, ZNF268, FFAR2, RPSAP37, LYPD4, SLC26A4, LRTM1, RAD54L2, CNKSR2,
DCLRE1C, ZNF527, MINAR2, ZNF652, MON1B, SUZ12P1, AP3B2, SAG, SNHG33, ZNF462, RP11-112L18.1, GSTT4, TRO, GBP1P1, OPRK1, ZNF70, UBTFL11, PTGIR, RP11-358L22.2, ZNF354B, MSI1, FGF18, RP11-820K3.2, FAM110B, NCAM1,
SHOX, ZNF285, KCNJ3, SLC60A2P1, OR7E55P, MMACHC, OR9Q1, RP11-451G4.2, AICDA, SLC30A4, GRM3, TNFRSF13C, ACVR2A, CBLIF, ENOX1, AC004386.4, AC002429.5, OR7E148P, TNFSF13B, FBXL17, ERCC4, PTCH2, SIX3, STAG2, NOVA1,
CFAP157, RAD51C, KCNMB1, NABP1, ZBTB8B, RNY4P13, BCL10, RP11-503N18.5, NEK8, FBXO48, HTATSF1P1, ZNF26, ZNF414, VDAC1P4, CH17-125A10.1, TTI2, PSG2, USP27X, CDH4, CCBE1, FABP5P3, TRIML2, MAB21L1, AC073055.2, AC003002.6,
SDC3, GEMIN6, CDC5L, RHD, KB-1592A4.16, FABP2, SLC30A7, RP11-701H24.9, RNASEH1, MICA, RP1-34L19.1, CDC42SE1, ATP8A2, FCGR2A, ST8SIA1, RPL15P18, ADCY9, NOP58, ARHGAP44, RPL23A, KLHL30, DAAM1, NOP56, SLU7, RPL9P30,
KCNJ13, ZNF100, ZRSR2, OR7E94P, NXPE1, TPTE2P2, CYCSP35, TRIM45, RP11-540D14.8, MAGED4, RP11-435I10.5, RAB12, CTD-2036J7.1, ANGPTL5, ZNF638, TRIM41, KXD1, ZNF546, PIGX, GDAP2, WDR74, RBM14-RBM4, RP11-123C21.2, PHB2, TMEM107,
RPL3, FMR1, DR1, HINT3, TNIP3, EXPH5, STK31, CCNDBP1, GJD2, CSKMT, PDCL3P3, TAF1D, HAUS5, RP11-477G18.1, RP5-827A12.2, KIF3B, COX6B1P3, CCT6B, MAPKBP1, B3GNTL1P1, PTCHD1, IL1RAPL1, RP11-603J24.7, ADNP, RPS6KA6,
FAM166AP2, UBTFL3, AC012306.2, AE000661.36, RP11-480O10.2, KLF3P2, RP1-81D8.6, BTBD9, SLITRK4, CA6, RP11-586E1.1, OR10AH1P, RP11-423E7.1, AC117490.2, RP4-630J13.1, ANKRD13D, CSRP3, CYP2T3P, C16orf54, FAM90A12, CTC1, IL22, DEFT1P2, RP11-1109M24.7, KCNJ1

Transcription factor: TBR1 (T-box brain transcription factor 1)
